# PMC3766266-1476-4598-12-70-S2.xlsx-Wang 13 down-Gene ID

Organism: Homo sapiens
Source: Enrichr library Rummagene signatures
Set type: gene sets mined from supplementary tables of open-access papers
Resource: https://rummagene.com/

Labelled down (957):
HOXC4, LASP1, ATP6V1A, MAP2, LEPROT, DCAF8, SRGAP3, GLS, SYT1, JADE2, ATP2B4, CDKN1C, ULK1, CYBB, CREB1, CSRNP2, CNTN1, GCGR, TMEM59, KIFAP3, MAGI1, GAB2, WBP4, RSU1, DDIT3,
NSFL1C, CTNND2, SLC46A3, GATA2, GNAI1, FLII, TGFBR2, CREM, CAP2, PRPSAP1, REEP5, EXTL2, EPHB6, FOXJ2, RAB22A, PKIA, SYNE1, DPYSL3, KIAA0232, CIC, TXNIP, TGOLN2, PLCL1, TIMP3, SASH1,
FOXJ3, TAPBP, SRI, PCNX2, ABI1, MAP3K5, UCHL1, NMT2, ZNF365, LCP1, SS18L1, GLRB, SKAP2, NIT1, GNG12, NCOA6, ATP2A3, BBS9, IFI44, GRIA2, LRRFIP1, HLA-DMA, OSTF1, GUCY1A1, BIRC3,
CEBPD, HECTD4, CLASP1, PINK1, SMAD1, FRY, CD9, KCNH2, SPAG6, WIPF2, HCK, NCAM1, VAMP2, NADK, SPTBN1, EYA4, ME1, ALDH3A2, ARF3, TMCC1, ELAVL4, ARPC2, CD164, HLA-DQA2, CREB3L2,
THSD7A, ZHX2, L1CAM, FAM114A1, CRK, CD52, CCSER2, EIF4G3, SOX4, GCH1, IGFBP5, PJA2, KIF1B, ATP9A, SAT1, ANXA1, UBE2E3, PSMB8, PCLO, CDKN2D, SLC7A7, THRA, PRB4, LAMA4, ACOT11,
PDLIM5, TACC1, STX1A, MOAP1, RGS7, REV3L, USP24, LAMTOR5, CD48, LGALS8, CASP8, TUT4, AKAP6, TMOD1, DBH, GAB4, RNF115, TNFRSF1B, PTN, CTSH, TH, ORAI2, INPP5K, ADGRG6, STAT3,
CD46, MYO1D, EMC1, SMIM8, ATG12, UBE2J1, VCAM1, TUBB3, RNASE6, HLA-DRB1, CBFA2T2, ANKRD6, KIAA0513, CRIP2, RTN4, CLIP2, GABBR1, INPP1, LAPTM5, CD160, KCNB1, EPS15, NPFF, CAP1, MAP2K1,
ATP1B1, NCOA1, NMI, TOM1L2, CREB5, HLA-DMB, DDAH2, LRIG1, SYNGR1, SPEG, CTSO, ABCA2, THEMIS2, DAPK1, CDH19, SV2A, STK39, KCTD12, APOC1, AIF1, STMN2, MAP2K4, KIF3B, MAP1LC3B2, SERPINE2,
RGL1, PEA15, ESYT1, CADPS, ZFYVE9, ASTN1, ATP6V0E2, EHBP1, HLA-DQA1, TNFAIP3, GPNMB, CREBL2, OLFML2A, CADM1, ITGA7, ARHGAP12, SORBS2, PIK3IP1, COPA, KIAA0930, NFE2L2, GNAZ, DOCK4, RABEP1, JCAD,
SOCS5, ARHGDIB, AFF1, RGS1, CAPG, GADD45A, MPPE1, CPVL, SLC18A1, CADM3, LITAF, ALDOC, TDRD7, CTNND1, GSAP, ARHGAP22, SYNJ2, SLC9A6, APLP1, MTMR3, SERINC1, TLE5, OS9, SARAF, ATXN1,
RAPGEF5, ARL3, MAPT, STAM, SQSTM1, NEK7, RABGAP1L, TRIM2, MMD, HBP1, TRIM33, KCTD7, RAB6D, HSPB1, ACADVL, TIA1, C7, PAFAH1B1, CLOCK, PLEKHB2, EPN2, PLD3, SLC30A1, MYCBP2, STXBP1,
QPCT, ANXA2P2, CDK11B, IQGAP1, NDRG4, CHD5, PACRG, BASP1, FOS, RUNDC3B, RAB5B, ATP6AP2, BDKRB2, RUNX1T1, ACHE, RALGPS1, SNX4, ZNF423, WDR47, STK38, PTGDS, HLA-DRA, CAMK2G, PTPRF, NFYC,
NEURL1, DNAJB6, EXOSC10, ITK, AMIGO2, CD69, MKRN1, POU4F2, DDC, FARP2, GNAQ, VEGFA, CCPG1, TUBB2B, RHOB, PREPL, RPRD2, USP33, SYNM, CPE, RER1, ATP8A1, PAK3, RGS3, ENO2,
RASSF2, PEX14, SAMD4A, CNOT4, SGSH, CAMTA1, CACNG3, GNAO1, MAST2, SPOCK2, AGTPBP1, TUBB2A, PPT1, CTDNEP1, DDHD2, VAT1, MCF2L, SLCO2B1, DUSP1, PEG10, STX12, RAB3GAP1, GABARAPL1, MTOR, CLK1,
ZFP36, ARPP19, ALOX5AP, COG5, KCTD2, FNBP1L, AHR, DUSP8, SUSD6, HBEGF, KIF3C, KCNAB2, MARCKSL1, DMTN, ATP1A1, PLPP1, DYNLT1, RNF11, NREP, MAP1A, TCF7L2, TMX4, GAS7, PRKCD, DYNLT3,
DUSP3, OPTN, ATP6V1B2, CSPG5, PPP2R5B, CASP3, NNAT, SMARCC2, IL18, EFCAB14, CLSTN3, PDK2, RAB3B, DUSP14, ZKSCAN1, DNAJC16, KLHDC10, MAPK8IP3, PPFIA4, IL6ST, SPTAN1, CLIP1, ANKS1A, TRPC1, CDC42,
MAP3K12, GNB5, EZH1, PAK5, MAPRE2, RBMS1, KPNA6, RGS5, BSCL2, ISCU, VPS13D, LY96, ULK2, CASP5, MPP2, BTBD8, ITGB2, UBE2B, PRPH, RAB2A, TBC1D9B, ARL4C, KIF5C, CCL19, HEG1,
SPOP, CCL2, SFRP1, GNB1, KIAA0408, IFRD1, LYZ, MAP1LC3B, MGAT4C, BCL6, FKBP1B, SYT2, VAMP8, MTSS1, KLRB1, PDE4DIP, GOLGA1, ZEB1, RLF, CLSTN1, SYT17, PTPN12, DIP2C, NECAP1, CAST,
EPB41L3, HSPA12A, VAMP3, HRK, MFN2, CELF2, FLOT2, SYPL1, ZBTB22, MATN2, ACYP2, REEP1, RAB6B, KDM4A, CSF1R, CDK20, SARM1, SERINC3, CYTH1, COPS7A, CLIC1, SH3GLB1, RSBN1, DYNC1LI2, MINK1,
CDH18, ADCY1, KLF9, SDCBP, RAB6A, ACSL3, ACADM, UPP1, SCG2, CHGB, ATF2, LYST, WDR7, CLU, SPOCK3, MED8, EML2, TNFAIP1, ECE1, RIN2, TBC1D9, BST1, IFNGR1, CD37, HCLS1,
CNR1, APOE, APLP2, CAMTA2, SCP2, ADGRF5, PRCP, RGS9, SPOCK1, FUCA1, FYN, USP12, ATP6V0C, SGCE, PLA2G7, PHLDB1, OAZ2, AHDC1, ERC2, ANK3, BST2, NCKAP1, DLG5, MAPK8IP2, RUSC1,
NECTIN3, HIVEP1, ALDH1A1, AUH, DNM3, TNFSF10, ZEB2, SFXN3, LEF1, ARHGEF6, NTRK1, HLA-DRB3, TAX1BP1, ITGA8, RAMP3, TCF4, SV2B, CD53, SLC35A1, FBLN5, B2M, SNAP25, DSTYK, ATP6V1G2, LCP2,
SYP, ERC1, CORO2B, CD302, LST1, LMO2, TRIM23, PLXNA3, CTSV, PSAP, TLR2, FIG4, SRSF4, NRXN2, RHOQ, NRCAM, EFR3A, FAM3C, CCNT2, GUCY1B1, MSL1, PTPRM, RNF167, SLC29A1, PRB1,
STXBP3, DPP6, UROD, PIK3R1, CALCOCO2, MKRN4P, PRB2, GPR162, RFTN1, CTNNA1, TMSB4X, HLA-DRB5, NR3C1, PRKCZ, EPHX2, APBA2, MAPK7, PRKCB, FRZB, NACAD, MACF1, TMF1, STX7, ADGRB2, SLA,
GOSR1, RYR2, CLEC3B, PPIE, YIPF1, ARVCF, CYLD, DYNC1I2, KIAA0319, NPC2, NISCH, VPS11, GSDME, ASIC2, IFT20, BICD2, MLLT11, SEMA4F, MAGI2, NAV3, SLC6A2, DNAJB2, SGSM2, WWP1, ZDHHC17,
SYNGR2, NFKBIA, SLC4A8, RND2, FGL2, UTRN, PAM, LGALS2, BAZ2B, TCAF1, CHKB, CD8A, RERE, MAP7, PCMTD2, MTF1, SH2B3, NRG1, ICMT, CDK11A, IL7, ADAMDEC1, WFS1, FOXO1, SLC23A2,
JAK1, CDC42EP4, LPCAT4, NCALD, PRB3, PLEKHM1, DST, RAP1GAP2, TEK, JUP, PLAT, CLN5, TRIM66, SMYD2, PLXNC1, ZFP36L1, RAB31, ACP2, SDC3, MKNK1, ETS2, SYF2, SLC4A3, HSPA1L, PTPRC,
DLC1, INSIG2, SVIL, TM2D1, SLCO3A1, WDR37, SUPT6H, PMP22, OSBPL3, GMFG, TRAPPC3, MIA, CBX7, SNX13, ABLIM3, PTPRA, RSRP1, PBX1, LIG4, FNBP1, SCRG1, KIFBP, ANXA4, NCDN, MATCAP2,
ADD1, POLR2A, PRDM2, PPFIBP2, BLCAP, TPPP, MLXIP, PRKACB, SHC1, DOCK3, FAM8A1, RIPOR2, PTPRN, ZBTB48, FBXO9, WSCD1, DCTN1, ENTPD4, DYNC1I1, RIMS2, ZBTB20, PLAGL1, AP2A2, PNMA2, DAB2,
RAPGEF2, BPHL, CD44, CTNNBIP1, VPS39, GARRE1, SMG6, C2CD5, PHF1, SYNJ1, DRD2, CPNE3, CALCOCO1, RNF19B, KIF3A, HLA-DRB4, KCNG1, PRKAR1B, PHC2, PKN2, PYROXD1, HIVEP2, PRMT2, CDH22, LPXN,
N4BP2L1, RFX5, NSF, EVI2B, LRRC41, SULT4A1, NCSTN, RCAN2, PIP4K2A, CHRNA3, DCLK1, ITM2B, CSTA, PALM, QDPR, ATP6V0B, PPP3CB, SELENOP, RBM5, SYNGR3, COL15A1, WSB1, AHNAK, PRH2, PITPNA,
DNAJC8, CTSL, PRUNE2, VSTM4, KLF6, CPEB3, AGRN, POU2F1, IFITM2, MICA, CASP4, TOM1, GET1, GSTM3, SERPINB6, CD14, GPR183, SYT11, PLPPR4, ADARB1, IGSF3, DGCR2, ATPAF2, RNF14, PRH1,
GLMN, PPFIA2, CNTNAP2, NDRG1, LRRC42, UBE2H, CASC3, BIRC2, UBR4, ARHGEF11, PLEKHM2, GABARAPL3, CAMK2B, MAPRE3, REL, EPHA5, EPB41L1, NDEL1, TLN2, SDC2, CAPZB, CDH12, PTPRH, GABARAP, MAPK10,
SCN2A, ZFP36L2, ZZEF1, PRKAG1, FMO3, SELENOW, ZMYM4, GDPD5, PCSK1, NUAK1, CSDC2, CYB5R1, LHFPL2, WBP2, ASIC1, MSN, OGDH, BPGM, AMPH, PTPRN2, GRB10, RTN1, CHST1, UBL3, SAMD14,
GAP43, MYLK, IGFBP7, SRGN, PPP2CB, LY86, ATG14, DGKD, WDTC1, YPEL1, PUM1, ARID5B, TMEM47, ZMYND11, FILIP1L, DPYD, CFLAR, NEBL, C1S, VAMP4, CDK14, PSD, PTP4A2, PPP1R12B, CTBS,
BICD1, OAT, BRSK2, GSN, HEXIM1, IL7R, PIP4K2B, CCND2, SOS2, RAB6C, CORO2A, CRYAB, NFE2L1, CUX1, EFNB3, NOTCH3, TM4SF1, CDKN2C, RNF10, CCDC93, IFITM3, BCAR3, TUBGCP4, FOXO3, RNF103,
KIF13B, SLIT2, TMBIM6, FBXL2, SLC18A2, TYROBP, RETREG3, MED21, ALCAM, BTG2, YWHAZ, CAPZA2, SYT5, DNM1, PIKFYVE, YWHAE, ZBTB16, HMX1, TUBA1A, CD74, CD68, PRKAR1A, CDC42BPA, ATP6V0E1, CLMN,
DNASE1L3, ATP6V1E1, RIMS3, ADRB2, CACNB3, CASP9, JUN, TAGLN2, SNAP91, UBE4B, PYGB, FAIM2, MICB, STOML1, CLCN6, DIXDC1, MTMR9, TOM1L1, PTPRD, TPM1, HIPK1, DMTF1, TXLNA, CPQ, BICRAL,
ANXA2, RHOC, RALGAPA1, TRAK2, TFAP2B, KLF7, CPD

Study: PMC3766266
